# poikiloderma with neutropenia

Organism: Danio rerio
Source: Alliance of Genome Resources disease annotations
Evidence codes: IEA electronic annotation; TAS traceable author statement

A skin disease characterized by poikiloderma, hyperkeratotic nails, generalized hyperkeratosis on palms and soles, neutropenia, short stature, and recurrent pulmonary infections and has material basis in mutation in the C16ORF57 gene on chromosome 16q13.

Associated genes (1):
- usb1 (U6 snRNA biogenesis 1): implicated, TAS PMID:25849198; TAS PMID:26522474 | implicated via orthology, IEA based on USB1 (Hsa)

Identifier: DOID:0060551
Synonyms: Navajo immune deficient poikiloderma; Navajo poikiloderma; PN; poikiloderma with neutropenia, Clericuzio-type; USB1-related condition
Parent terms: is a autosomal recessive disease; is a neutropenia; is a Skin Abnormalities; is a Genetic Skin Diseases
